Organism: Homo sapiens
Source: miEAA, GO Annotations indirect mature

microRNAs (135):
- hsa-miR-4635
- hsa-miR-7848-3p
- hsa-miR-487a-3p
- hsa-miR-3622b-3p
- hsa-miR-622
- hsa-miR-144-3p
- hsa-miR-20a-5p
- hsa-let-7b-3p
- hsa-miR-381-3p
- hsa-miR-873-5p
- hsa-miR-526b-3p
- hsa-miR-483-3p
- hsa-miR-1246
- hsa-miR-4735-3p
- hsa-miR-4644
- hsa-miR-129-5p
- hsa-miR-7843-3p
- hsa-miR-18a-5p
- hsa-miR-656-3p
- hsa-miR-539-3p
- hsa-miR-186-5p
- hsa-miR-876-5p
- hsa-miR-6734-3p
- hsa-miR-218-1-3p
- hsa-miR-148b-3p
- hsa-miR-98-3p
- hsa-miR-4453
- hsa-miR-127-5p
- hsa-miR-19b-3p
- hsa-miR-3611
- hsa-miR-106b-5p
- hsa-miR-4536-5p
- hsa-miR-320e
- hsa-miR-101-3p
- hsa-miR-4750-3p
- hsa-miR-506-5p
- hsa-miR-1179
- hsa-miR-6765-3p
- hsa-miR-8086
- hsa-miR-26b-5p
- hsa-miR-7109-3p
- hsa-miR-33b-5p
- hsa-miR-3167
- hsa-miR-320a-3p
- hsa-miR-374b-5p
- hsa-miR-3667-3p
- hsa-miR-1277-3p
- hsa-miR-4786-3p
- hsa-miR-320d
- hsa-miR-30b-3p
- hsa-miR-548aw
- hsa-miR-137-3p
- hsa-miR-4666a-3p
- hsa-miR-300
- hsa-miR-17-5p
- hsa-miR-4722-5p
- hsa-miR-33b-3p
- hsa-miR-2113
- hsa-miR-3171
- hsa-miR-3646
- hsa-miR-20b-5p
- hsa-miR-548g-5p
- hsa-miR-758-3p
- hsa-miR-7112-5p
- hsa-miR-519d-3p
- hsa-miR-1468-3p
- hsa-miR-6870-3p
- hsa-miR-4538
- hsa-miR-190a-3p
- hsa-miR-155-5p
- hsa-miR-92a-3p
- hsa-miR-320c
- hsa-miR-670-3p
- hsa-miR-4668-5p
- hsa-miR-519e-3p
- hsa-miR-8485
- hsa-miR-4781-3p
- hsa-miR-106a-5p
- hsa-miR-5010-3p
- hsa-miR-1250-3p
- hsa-miR-621
- hsa-miR-548aj-5p
- hsa-miR-466
- hsa-miR-218-5p
- hsa-miR-603
- hsa-miR-1185-2-3p
- hsa-miR-153-5p
- hsa-miR-154-3p
- hsa-miR-2054
- hsa-miR-3622a-3p
- hsa-let-7f-2-3p
- hsa-miR-942-5p
- hsa-miR-5580-3p
- hsa-let-7a-3p
- hsa-miR-4690-3p
- hsa-miR-10a-5p
- hsa-miR-377-3p
- hsa-miR-548x-5p
- hsa-miR-4775
- hsa-miR-6089
- hsa-miR-4789-3p
- hsa-miR-548f-5p
- hsa-miR-4643
- hsa-miR-485-3p
- hsa-miR-4698
- hsa-miR-515-3p
- hsa-miR-1277-5p
- hsa-miR-4725-5p
- hsa-miR-1290
- hsa-miR-10b-5p
- hsa-miR-504-5p
- hsa-miR-93-5p
- hsa-miR-320b
- hsa-miR-1236-3p
- hsa-miR-335-5p
- hsa-miR-4429
- hsa-miR-19a-3p
- hsa-miR-5011-5p
- hsa-let-7f-1-3p
- hsa-miR-6721-5p
- hsa-miR-18b-5p
- hsa-miR-3613-5p
- hsa-miR-4641
- hsa-miR-374a-5p
- hsa-miR-5685
- hsa-miR-449c-3p
- hsa-miR-32-3p
- hsa-miR-4768-3p
- hsa-miR-6740-3p
- hsa-miR-3662
- hsa-miR-8076
- hsa-miR-3924
- hsa-miR-3133
- hsa-miR-1185-1-3p
- hsa-miR-485-5p

microRNA set: regulation of steroid metabolic process (GO:0019218)
